TBX5 (T-box transcription factor 5)
Homo sapiens, ChEA3 tissue library, breast

Content: genes co-expressed with the factor in samples of this tissue

Co-expressed genes (300):
JCAD, EBF2, SCN4A, MAN1C1, ACVRL1, PAPPA2, BTNL9, SALL4P1, PDE11A, HAND2, TEK, SVEP1, SIGLEC17P, LAMA4, PITPNM2, BHLHE22, NRXN1, RNF157, RTL1, KLHL3, DLG4, CD300LG, CRHBP, MT1M, HSPB2-C11orf52,
FOXB2, SRPX2, SPRR2B, COLEC12, LDB2, ATP1B2, CTD-2270N23.1, RHOJ, ANGPTL2, KLF7, CLEC14A, RP11-125H8.1, RCVRN, OR7A3P, CFAP65, ARMH4, SH2D3C, ENO4, EFEMP2, CCDC70, HK2P1, CLEC3B, TSKS, ITIH5, SYT2,
FDPSP6, PLAC9, DIPK2B, CCDC60, OR3A1, SLCO3A1, KCNJ18, OR2M7, CTD-2533K21.3, ABCA9, PCDH12, ADGRL4, OR2S2, USF2, GAPDHP34, HSPD1P14, GGT7, NRN1, OR2D2, PTPRB, LHX5, MAP2K4P1, GPIHBP1, DUX4L4, MT1JP,
OR4C2P, OR52N4, RP1-127L4.10, OR9M1P, AMELY, OR10AB1P, PIGPP2, EBF1, CIMIP7, OR4D1, OR4C50P, OR1L6, IGLV8OR8-1, MIPEPP2, RP11-548K12.12, OR5D3, MTND6P1, OR13C7, AC008173.1, RP11-468N14.6, RPS15AP7, OR2AM1P, OR7G15P, RP11-703P11.1, RPA2P2,
PRSS58, OR4S2, RP11-147B8.1, OR52H2P, OR11H4, BMS1P21, UBQLN3, ATG3P1, OR10J1, RBM17P3, OR2AT2P, RP11-432M8.1, CD248, MIX23P2, RP11-611O2.2, RP11-40H19.1, CD36, SIGLEC7, SOX30, RP11-747I9.1, RP11-30P21.2, OR7G3, GPR6, TPM3P3, MTCO2P6,
OR4D2, RP11-235D19.4, FAM27E3, OR7E148P, C11orf42, RP11-308N19.5, JAM2, OR8T1P, ADRA1A, FAM13C, PABPC1L2A, CTD-2620I22.2, C16orf90, RP11-494M8.1, RP11-632K21.3, RP11-558F24.2, DUSP26, DNAJC19P9, RPS23P1, RP11-249L12.1, OR2T34, RP11-548K12.13, OR7C2, PTTG2, FSHB,
TGFB1, OR10J3, C1QTNF7, OR1J1, OR52Z1, CTD-2613O8.1, RP1-142F18.2, KCNG2, AC108938.5, ABHD17AP4, OR10J8P, NAP1L5, AP004289.2, FLT1, TRPM3, CD34, PGAM1P5, RBM22P12, CACNA1I, OR2F1, CAMKV, AC006026.9, THBS4, HSPB6, NPM1P10,
NPM1P17, CFD, EMCN, BTF3P11, OR4D7P, APOLD1, NYAP1, COX6CP2, RP11-735A19.2, SERPINF1, CTD-2054N24.1, GRIN2A, BRD7P2, SHE, ITGA1, CTD-2290P7.1, RBP7, RP11-265B8.5, ZNF736P9Y, KCTD8, RP11-560I19.2, TAAR8, RUNX1T1, S1PR1, NAB2,
RP11-6L6.2, RP11-384B12.2, GIMAP8, RP11-368M16.10, GJA8, SLC10A4, GJA4, KDM4E, RBMS3, CBLN1, PIP5K1P1, ECM2, C22orf31, GPR45, CACYBPP1, RP11-456N14.6, TTC9B, FAM180A, RP11-358N4.3, CYP26A1, CDH5, CNGA2, MRPS11P1, HMX3, RP11-973N13.2,
SCN4B, PDE2A, TCF4, MEOX1, IFITM5, GALNT8, KLF7P1, RP11-178D12.2, EEF1A1P32, CH507-210P18.3, RAMP2, HNRNPCP3, C1QTNF1, RPL7P34, SCN7A, RP11-452K12.6, OLFML1, CTNND2, RHOH, NTRK3, AC092573.2, RABEPKP1, AP1B1P1, GTF3AP1, PGAM2,
ASIC5, LILRB5, ADGRB3, VEZF1P1, R3HDM2P2, CCL15-CCL14, AC115115.4, OR51D1, CYGB, OR52K3P, SLC16A6P1, SERTM1, SEMA3G, EEF1A1P33, NDUFS8, RNASE1, SST, KDR, CABP1, RP11-306K13.1, RECK, DDR2, SLIT3, FRZB, FAM186B,
ARHGEF15, VSX2, NDFIP1P1, PRKACG, HROB, RP11-69L16.5, RPSAP44, OR52U1P, SERPING1, RP5-1052I5.2, AQP7, CCL14, PECAM1, HSPA12B, ENG, ARMC12, DPT, FEV, HPSE2, FAM162B, MAP1A, NID1, ACOD1, KCNQ1, SCARF1
